# Subependymal giant cell astrocytoma

Organism: Homo sapiens
Source: Enrichr library Jensen DISEASES
Set type: genes associated with a disease
Resource: http://diseases.jensenlab.org/

Genes (9):
ENO2, TSC2, SYP, KCTD1, GFAP, HSA-MIR-487B-3P, MIR4488, MTOR, TSC1
